Gene set: positive regulation of developmental growth
Species: Homo sapiens
Database: Harmonizome dataset GO Biological Process Annotations 2015
Description: Any process that activates, maintains or increases the rate of developmental growth. (Gene Ontology, GO_0048639)
Link: http://amigo.geneontology.org/amigo/term/GO:0048639
Set type: biological process

Genes (114):
ACACB, ADRB1, AGRN, AGT, AKAP6, ANAPC2, APOE, ARX, ATP8A2, BASP1, BBS2, BBS4, BCL2, BMP10, BMPR2, CACNA2D2, CAPN3, CCNB1, CDH4, CDK1, CDKL5, CELF1, CHD7, CREB1, CSF1,
CXCL12, DIO3, DRD2, DSCAM, ERBB4, FGF2, FGF8, FGF9, FGFR1, FGFR2, FN1, FOXS1, GATA4, GATA6, GH1, GHR, GHRH, GHRHR, GHRL, GHSR, GOLGA4, GPAM, GPR21, GSK3B, HEY2,
HLX, HOPX, HSF1, IKZF1, IL7, ILK, INSR, ISLR2, IST1, LEP, LIMK1, LPAR3, MACF1, MAP1B, MAPT, MEF2C, MEGF8, MKKS, MYOD1, NDEL1, NGF, NIPBL, NOTCH1, NRP1, NTN1,
NTRK3, PAFAH1B1, PLCB1, POU1F1, POU3F2, PPIB, PROX1, RAB11A, RAG2, RBPJ, RND2, RPS6KB1, SASH3, SEMA4D, SEMA5A, SEMA7A, SERP1, SLC6A3, SOX15, SPTBN4, SRF, STAT5A, STAT5B, TBX2, TBX20,
TBX5, TGFBR2, TNFRSF12A, TRPV2, TWF2, VEGFA, WNT10B, WNT2, WNT3, WNT3A, WT1, YAP1, YBX3, ZP3
